microRNA set: chrX 67530196 67530440
Species: Sus scrofa
Database: miEAA, miRBase Cluster precursor

microRNAs (2):
- ssc-mir-545
- ssc-mir-374a
